Gene list: pharyngeal muscle development
Species: Danio rerio
Database: FishEnrichr library Phenotype GeneRIF Predicted zscore
Set type: genes predicted for the term from their co-expression with genes already linked to it

Genes (86):
ackr3b, ajuba, alcamb, amotl2a, arf1, boc, cdh2, cdkn1ca, cdon, cemip2, col18a1a, col4a5, col4a6, creb3l2, cxcl12b, dld, dlx1a, dlx2a, dlx3b, dlx5a, efnb2b, epha4a, ephb4b, ewsr1a, fbn3,
fgf3, fgfr2, foxc1a, foxc1b, frem1b, fzd2, fzd7a, gbx2, gli1, gli2a, gli2b, gpc4, gsc, hapln1a, hes1, hey1, hmcn2, hoxd4a, id1, igf2bp1, isl2a, ism1, itga8, jam3b, lamb1a,
lfng, mdka, meis1b, meis3, meox1, net1, nkx2.7, nog1, nog2, notch3, nr2f1a, ntn2, pard6gb, pax9, pcdh18b, pdgfra, plod1a, ptch2, s1pr1, sec31a, serpinh1b, smad1, smarca4a, smo, sox5,
sox9a, sparc, sulf1, tbx2b, tfap2a, vangl2, wls, wnt5b, yap1, ybx1, znf503
